Transcription factor: ZNF175 (zinc finger protein 175)
Species: Homo sapiens
Database: ChEA3 tissue library, all tissues
Content: genes co-expressed with the factor in samples of this tissue

Co-expressed genes (300):
RP1-59B16.1, COX20P1, ABCB7, NPM1P52, ZNF716, LY6G5C, TPTEP1, IHO1, AC005014.5, MPHOSPH8, OR7E33P, STMND1, RPS27P29, CCDC127, LLNLR-304A6.2, COX17P1, ZBTB7B, ARHGEF28, ZNF445, RP11-366M4.2, TPT1P7, RP11-605P22.1, GPR31, PSG10P, OPA3,
LINC02881, FBXO30, RPL5P10, B3GALT6, HOXA1, DRD3, ZNF729, ZNF320, PSTK, RP1-34B20.4, IL17A, CYB5D2, TBC1D8B, KRT18P39, RP11-307A17.2, WDPCP, PIK3C3, DDX59, ANKRD20A8P, TRBV30, ZFC3H1, PEBP1P2, SLC52A1, TAL1, IL26,
RPH3AL, SLC24A1, AC113404.1, ZBTB8A, PRAME, ORC1, RHAG, CTCFL, RPS4XP23, TINF2, ABCB10P4, RP11-115A14.1, VWDE, INTS8, XKR3, RP11-153I24.5, TMEM192, CPED1, IL22, HBBP1, SSX1, BCAS4, HLA-W, AC013410.1, ZNF70,
KPNA5, ABC13-47656900H15.1, SPINK9, PAOX, PNPT1, RPS4XP7, FANCA, MDS2, RPL23AP87, ZNF766, RBM48P1, ATP1A4, BCORP1, ZNF442, RPA2, CFAP97D1, SEC63, PEX26, GTF2IP7, TMEM105, AF146191.1, SLFN14, CDKL5, KLHL33, ZNF554,
OR7E59P, SMAGP, ZNF595, RPL13AP2, RP11-302I18.1, RARRES2P4, C15orf61, DHODH, OR51B4, ZNF264, CRACR2A, DNASE2, PAICSP1, CIMIP5, AP1B1P1, RBM28, OLA1P2, RPL23AP3, TNFSF8, BLMH, NUDT4, RP11-343H5.4, STAB2, GCFC2, CCN6,
RHOXF2, TTBK2, ELOVL7, HSPA4L, TIMM8AP1, OR7D2, AC019109.1, ABCC9, RP11-287D1.3, MAPK1, OR51B5, OR2B6, ATF6B, VENTXP4, SH3RF1, AL354822.1, GAPVD1, PIM1, RP11-349N19.2, RPL3P10, SAGE1, RP11-545A16.3, AC025335.1, RPL23AP43, SLC60A1,
MED26, SPATA2P1, ZBED6, SLC9A4, ATP10A, NCR1, TRAF6, OR4F17, KLHL2, PRKCB, KEL, MYBL1, CEACAMP3, RPS26P43, SCIMP, MCTP1, KLF2P2, ZNF471, TCF23, RP11-12A20.7, ZRSR2, SPACA6, HNRNPA1P72, COQ6, SLC35E3,
MICD, ALDH1A2, AC010287.1, SLC7A6OS, PCDHA10, USP8P1, RP11-482L11.1, MPP1, GATD1, PPP2R2D, PKD1L2, TAC4, ABHD1, FAM178B, SOD1P3, GAGE1, TRAV3, NUP214, FAR2P4, SSX3, KIAA0586, SSX2B, RP11-288H12.3, CYP27C1, CETN4P,
BEX5, ZNF253, ACSM3, DGAT2, DSCR4, PLA2G4C, ZNF506, RP11-492I2.1, RP1-152L7.5, GYPA, RP13-16H11.9, TRIM72, MARCHF6, AACS, H4C10P, TAPT1, POLR1HASP, AP1M1, OR4G3P, BMP2K, EPS15, CT55, HMBOX1, HEMGN, ATP6V0A2,
DBIL5P, CATSPERB, AC005154.7, PPIP5K2, SPMIP8, MGAT4C, XK, DSCR8, CASP10, CTD-2290P7.1, SHC1P2, UBE4A, USP38, GABRE, PTMAP2, CPSF2, TAF8, HSBP1L1, H4C8, DNAAF10, BNIP3P37, PCDHB13, C15orf40, SIGLEC8, HSPE1P10,
PLEKHA3P1, BX004987.1, RASGRP3, TAOK3, FAM78A, CTBP2P6, TADA2A, SCAF8, ATXN3, SLC19A3, TVP23C, FEM1C, COL28A1, ZNF12, ZBTB34, DUSP19, MPV17L, SEC14L6, HSPBAP1, CT45A10, FASTKD2, AP4S1, KB-1980E6.2, IL17F, AC016700.4,
GNB5, GS1-600G8.4, RPGRIP1L, TRIM66, ZNF239, MIB1, TLR7, KDM5A, RPL23AP34, ADAMTS14, PLCXD1, CH507-236L23.2, CH507-338C24.2, COL6A5, TANGO2, TUFMP1, UBAC1, SSX2, GRHPR, GADL1, ZNF100, GTPBP2, PSMD10P2, RP11-390M11.1, ANKLE1
